# S1PR3

Organism: Homo sapiens
Source: miEAA, miRTarBase mature

microRNAs (26):
- hsa-miR-7151-3p
- hsa-miR-8052
- hsa-miR-3934-5p
- hsa-miR-766-3p
- hsa-miR-6790-3p
- hsa-miR-4269
- hsa-miR-125a-3p
- hsa-miR-6778-3p
- hsa-miR-6715b-5p
- hsa-miR-378a-5p
- hsa-miR-186-3p
- hsa-miR-365a-5p
- hsa-miR-6512-3p
- hsa-miR-6849-3p
- hsa-miR-6767-3p
- hsa-miR-764
- hsa-miR-4438
- hsa-miR-150-5p
- hsa-miR-365b-5p
- hsa-miR-640
- hsa-miR-3622a-5p
- hsa-miR-6821-3p
- hsa-miR-3199
- hsa-miR-4740-3p
- hsa-miR-3925-3p
- hsa-miR-6720-5p
